Organism: Homo sapiens
Source: DGIdb

Targets (5):
- CYP3A4 (cytochrome P450 family 3 subfamily A member 4): PharmGKB
- HTR4 (5-hydroxytryptamine receptor 4): agonist; ChEMBL, GuideToPharmacology, NCI, TEND, TTD, TdgClinicalTrial
- KCNH2 (potassium voltage-gated channel subfamily H member 2): blocker; DTC, GuideToPharmacology
- PPY (pancreatic polypeptide): NCI
- SCN5A (sodium voltage-gated channel alpha subunit 5): PharmGKB

Compound: CISAPRIDE
